Gene set: asymmetric neuroblast division (GO:0055059)
Species: Caenorhabditis elegans
Database: WormEnrichr library GO Biological Process 2018
Set type: genes annotated to a Gene Ontology biological process

Genes (12):
- cnt-2 (Arf-GAP with ANK repeat and PH domain-containing protein cnt-2)
- egl-13 (HMG box domain-containing protein;Transcription factor egl-13)
- egl-44 (TEA domain-containing protein;Transcription enhancer factor-like protein egl-44)
- gpc-1 (Guanine nucleotide-binding protein subunit gamma)
- ham-1 (Stork-head box protein ham-1)
- mop-25.2 (MO25-like protein 2)
- nmy-2 (Myosin-11)
- par-1 (Serine/threonine-protein kinase par-1)
- par-4 (Serine/threonine-protein kinase par-4)
- pig-1 (Maternal embryonic leucine zipper kinase)
- sptf-3 (Specificity protein transcription factor 3)
- strd-1 (STE20-related kinase adapter protein strd-1)
